# mmu-miR-7674-5p

Organism: Mus musculus
Source: DIANA-TarBase v9

Targets supported by HITS-CLIP (16):
- Ap3d1 (adaptor-related protein complex 3, delta 1 subunit)
- Ckap4 (cytoskeleton-associated protein 4)
- Appl1 (adaptor protein, phosphotyrosine interaction, PH domain and leucine zipper containing 1)
- Dhcr24 (24-dehydrocholesterol reductase)
- Gen1 (GEN1, Holliday junction 5' flap endonuclease)
- Zbtb39 (zinc finger and BTB domain containing 39)
- Ccnd2 (cyclin D2)
- Acox1 (acyl-Coenzyme A oxidase 1, palmitoyl)
- Yy1 (YY1 transcription factor)
- Gnai2 (G protein subunit alpha i2)
- Arid2 (AT-rich interaction domain 2)
- Atp1a1 (ATPase, Na+/K+ transporting, alpha 1 polypeptide)
- Satb1 (special AT-rich sequence binding protein 1)
- Cog3 (component of oligomeric golgi complex 3)
- Dtl (denticleless E3 ubiquitin protein ligase)
- Cldn4 (claudin 4)
